# larval RP2 motor neuron of abdominal 1 neuromere

Organism: Drosophila melanogaster
Source: FlyBase phenotype annotations (phenotypic class, or the anatomical structure affected)

Larval RP2 motor neuron with its soma in the abdominal 1 neuromere. It forms type Is synapses to a muscle cell of abdominal 1 lateral longitudinal muscle 1 and a muscle cell of abdominal 1 dorsal oblique muscle 2 and a muscle cell of abdominal 1 dorsal oblique muscle 4 and a muscle cell of abdominal 1 dorsal acute muscle 3 and a muscle cell of abdominal 1 dorsal oblique muscle 1 and a muscle cell of abdominal 1 dorsal oblique muscle 5 and a muscle cell of abdominal 1 dorsal acute muscle 1 and a muscle cell of abdominal 1 dorsal transverse muscle 1 and a muscle cell of abdominal 1 dorsal acute muscle 2.

Genes whose perturbation gives this phenotype (1):
- klu (klumpfuss): klu<10052> PMID:9192868; klu<212lR51C> PMID:9192868

Identifier: FBbt:00002208
Synonyms: A1 MNISN-Is; A1 RP2 MN; abdominal 1 dorsal motor neuron; abdominal 1 MNISN-Is; abdominal 1 RP2 MN; abdominal 1 RP2 neuron
Parent terms: is a larval abdominal 1 neuron; is a larval A1-7-innervating RP2 motor neuron
